Phenotype: abnormal cysteine-type endopeptidase activity
Species: Xenopus laevis
Database: Xenbase phenotype annotations
Description: Abnormal cysteine-type endopeptidase activity.
Identifier: XPO:0133392

Genes whose perturbation gives this phenotype (2):
- szl.L (sizzled L homeolog): morpholino injection PMID:22863744
- szl.S (sizzled S homeolog): morpholino injection PMID:22863744
